Organism: Homo sapiens
Source: GenCC gene-disease validity submissions

Genes (5):
- GATA6 (GATA binding protein 6): limited (autosomal recessive, Ambry Genetics)
- GDF1 (growth differentiation factor 1): limited (unknown, Labcorp Genetics (formerly Invitae)) PMID:156222 PMID:17924340
- NKX2-5 (NK2 homeobox 5): definitive (semidominant, Ambry Genetics); strong (autosomal dominant, Labcorp Genetics (formerly Invitae)) PMID:17891520 PMID:20456451
- NKX2-6 (NK2 homeobox 6): moderate (autosomal recessive, Ambry Genetics); limited (autosomal recessive, Labcorp Genetics (formerly Invitae)) PMID:10733590 PMID:15649947
- TBX1 (T-box transcription factor 1): definitive (autosomal dominant, Ambry Genetics); strong (autosomal dominant, Labcorp Genetics (formerly Invitae)) PMID:192430 PMID:11239417

Disease: conotruncal heart malformations
Identifier: MONDO:0016581
